Organism: Homo sapiens
Source: Harmonizome dataset GO Molecular Function Annotations 2023
Set type: molecular function
Association: gene-molecular function associations from curated gene annotations
Measurement: association by literature curation

Genes (1):
GLRX2

Gene set: arsenate reductase (glutaredoxin) activity
Catalysis of the reaction: arsenate + reduced glutaredoxin = arsenite + oxidized glutaredoxin. Glutaredoxin functions as the electron donor for arsenate reduction. The electron flow therefore is ( NADPH -> glutathione reductase (EC:1.6.4.2) -> ) glutathione -> glutaredoxin -> arsenate reductase, i.e. glutathione is reduced by glutathione reductase and glutaredoxin is reduced by glutathione. (Gene Ontology, GO_0008794)
Link: http://amigo.geneontology.org/amigo/term/GO:0008794
